Organism: Homo sapiens
Source: Harmonizome dataset DISEASES Text-mining Gene-Disease Association Evidence Scores 2025
Set type: disease
Association: gene-disease associations from automated text-mining of biomedical literature
Measurement: association by text-mining

Genes (102):
CRP, ALB, LCN2, GPT, C3, HAVCR1, KLK3, IL6, B2M, PRTN3, F2, NUMA1, ATP12A, ATP4A, F3, OGA, TNF, ACE, UPK3A, MPO, CD4, AMBP, UMOD, ITPKC, GPT2,
CST3, IL1B, CXCL8, LTF, MB, REN, NPPB, INS, IFNG, CKB, CES5A, AVP, CKMT2, CKMT1B, CKM, PTH, IL1A, CD8A, IL10, TLR4, CTLA4, CCL2, AZU1, KRT20, HP,
FABP1, PIK3C2A, IL17A, IL2, PDCD1, IL18, IL5, RNASE7, MYL5, C4B, TRIM21, KRT7, TLR5, CD274, CXCR1, CSF3, SSB, CD68, SLC5A2, VCAM1, APOH, CEACAM5, C4A, IL9, TNFSF12,
POMC, ADAMTS13, IL4, AFP, TNFSF13B, PLA2R1, SERPINC1, CXCL1, UPK1A, CXCL10, CD80, IGFBP7, TGFB1, NPHS1, GRHPR, HOGA1, UBAC1, ARHGEF39, HAMP, CAMP, CD19, DEFA5, PAPOLG, SNRNP70, TLR2,
LRP2, PLRG1

Gene set: Pyuria
